Mental Depression
Homo sapiens, Enrichr library GeDiPNet 2023

Set type: genes associated with a disease
Resource: http://gedipnet.bicnirrh.res.in/

Genes (1105):
A2M, AANAT, AARS2, ABCA7, ABCB1, ABI3BP, ABT1, ACE, ACP1, ACSL4, ACSM1, ACTG1P22, ADAMTS16, ADAMTS6, ADCY5, ADCY7, ADCY8, ADCYAP1, ADGRE2, ADGRV1, ADH1C, ADNP, ADORA2A, ADRA1A, ADRA2A,
ADRB1, AFG3L2, AGBL4, AGT, AIMP1, AIP, AK9, AKAP8, AKT1, ALB, ALDH18A1, ALG8, ALK, ALMS1, ALX4, AMACR, AMPD3, ANG, ANK3, ANKK1, ANKRD19P, ANKRD27, ANO8, ANOS1, ANPEP,
ANXA11, APAF1, APBB2, APP, APRT, AQP4, AQP4-AS1, AR, ARB2A, AREL1, ARFGAP2, ARHGAP15, ARHGAP8, ARHGEF10, ARID1B, ARL5B, ARMC5, ARPP21, ARRB1, ARRB2, ARSA, ARSG, ARTN, ARVCF, AS3MT,
ASIC2, ASMT, ASTN1, ASTN2, ASXL3, ATAD2B, ATF3, ATF4, ATG7, ATP13A2, ATP1A3, ATP2A2, ATP5MG, ATP5MK, ATP6V1B2, ATP7B, ATRX, ATXN1, ATXN10, ATXN2, ATXN3, ATXN8, ATXN8OS, AUTS2, AVP,
B3GALNT2, B3GLCT, BAG1, BAIAP2, BAZ1A, BAZ1B, BBX, BCAR3, BCL2, BCL9, BCR, BCS1L, BDKRB2, BDNF, BEND4, BHLHE41, BICC1, BICRA, BLTP1, BMAL1, BMP7, BMPR1A, BORCS7-ASMT, BRCA1, BTN2A1,
BTN3A1, BTN3A2, C19orf12, C4orf33, C9orf72, CACNA1A, CACNA1C, CACNA1E, CACNA1G, CACNA1H, CACNA2D1, CACNB2, CADM1, CALM2, CAMK2A, CAMTA1, CAPN15, CARF, CARM1LP, CARTPT, CASC22, CASR, CAT, CBS, CC2D1A,
CCDC170, CCKAR, CCL2, CCL24, CCND1, CCNF, CCS, CD34, CDC42BPB, CDH13, CDH23, CDH7, CDH8, CDH9, CDKN2A, CDKN2B-AS1, CELF4, CEP78, CFAP410, CFB, CHAT, CHCHD10, CHD7, CHMP2B, CHRM2,
CHRM3, CHRNA2, CHRNA4, CHRNA6, CHRNB3, CHST9, CIB2, CISD2, CLCN4, CLIP1, CLIP2, CLN6, CLOCK, CLRN1, CMKLR1, CMYA5, CNNM2, CNP, CNR1, CNR2, CNTF, CNTN5, CNTNAP1, CNTNAP2, CNTNAP5,
COASY, COL22A1, COL4A1, COMT, COQ2, CP, CPLX1, CPLX2, CPOX, CRADD, CRB1, CRBN, CREB1, CREB3L1, CREBBP, CRH, CRHBP, CRHR1, CRHR2, CRKL, CRP, CRTAP, CRY1, CRY2, CRYBA1,
CSE1L, CSF1R, CSF2RB, CSF3, CSMD1, CSMD2, CSNK1G1, CSTF3, CSTPP1, CTLA4, CTNNA3, CTNND2, CTSF, CTTNBP2, CUX1, CXCL10, CXCL8, CYP21A2, CYP27A1, CYP2C19, CYP2C9, CYP2D6, CYP7B1, DAG1, DAGLA,
DAO, DAOA, DAOA-AS1, DBH, DCANP1, DCC, DCDC1, DCDC2, DCLK2, DCPS, DCTN1, DDB2, DDC, DDIT4, DDO, DEAF1, DEFB1, DELEC1, DENND1A, DENND1B, DFFA, DGKB, DGKG, DGKH, DGUOK,
DISC1, DISC2, DIXDC1, DKK4, DLG2, DLG3, DLG4, DMTF1, DNA2, DNAJC13, DNAJC5, DNAJC6, DNMT1, DOCK4, DPP10, DPP4, DPY19L3, DPYSL2, DRD1, DRD2, DRD3, DRD4, DRD5, DSCAM, DTNBP1,
DUSP1, DUSP4, DUSP6, EDC3, EDEM1, EDN1, EGF, EGFLAM, EGFR, EGR3, EHD3, EHMT1, EIF4B, EIF4G1, EIF5B, ELAVL2, ELAVL4, ELN, EMCN, EML1, EMP1, ENOX1, ENPEP, EP300, EPCAM,
EPHA4, EPM2A, ERBB3, ERBB4, ERC2, ERCC6L2, ESR1, ESR2, ESRRG, EXD2, EYS, EZR, FA2H, FAM120A, FAM13A, FAM222A, FAM222A-AS1, FAM228B, FAN1, FAT1, FBXO31, FER1L6, FER1L6-AS2, FERRY3, FEV,
FEZ1, FGF14, FGF17, FGF2, FGF20, FGF8, FGFR1, FGFR2, FHIT, FIG4, FKBP4, FKBP5, FMN2, FMO3, FMR1, FOLH1, FOXD3, FOXP2, FREM3, FRRS1L, FSTL4, FTH1, FTL, FTO, FUS,
FYB1, GABBR1, GABBR2, GABPA, GABRA1, GABRA3, GABRA6, GABRB3, GABRG2, GAD1, GAD2, GAL, GALR1, GALR2, GALR3, GAP43, GBA1, GCH1, GDAP2, GDE1, GDNF, GFAP, GH1, GHRL, GIGYF2,
GJA1, GLA, GLE1, GLO1, GLT8D1, GLUD2, GLUL, GMIP, GMPR, GNA11, GNAI3, GNAS, GNB1, GNB3, GNG12-AS1, GNL1, GNL3, GNRH1, GNRHR, GP1BB, GPHN, GPM6A, GPR101, GPR35, GPX1,
GPX6, GRIA1, GRIA2, GRIA3, GRID1, GRIK2, GRIK3, GRIK4, GRIN2A, GRIN2B, GRIP1, GRM1, GRM5, GRM7, GRN, GRPR, GRTP1, GSDME, GSK3A, GSK3B, GSN, GSTM1, GSTT1, GTF2I, GTF2IRD1,
GTS, GYPE, H2BC15, HARS1, HBB, HCG9, HCN1, HCRT, HCRTR1, HDAC2, HDAC4, HDAC5, HDAC6, HDAC9, HECTD4, HIF1A, HIRA, HLA-A, HLA-B, HLA-DMB, HLA-DQA1, HLA-DQB1, HLA-DRB1, HLF, HMBS,
HNMT, HNRNPA1, HOMER1, HP, HP1BP3, HPSE, HS6ST1, HSD11B1, HSP90AA1, HSPA1A, HSPA1B, HSPA1L, HSPB3, HTR1A, HTR1B, HTR1D, HTR2A, HTR2C, HTR3A, HTR3B, HTR4, HTR7, HTRA2, HTT, IDO1,
IDUA, IFI44L, IFI6, IFNA1, IFNA2, IFNG, IGF1, IGLV10-54, IGSF9B, IKBKE, IL11, IL12A-AS1, IL18, IL1A, IL1B, IL2, IL20, IL24, IL2RA, IL6, IL6R, IMPA2, INS, IRF7, ISG15,
ITGA11, ITGAL, ITGB5, ITIH1, ITIH3, JMJD1C, JPH3, JRK, KALRN, KANSL1, KAZN, KCNB1, KCNJ2, KCNJ6, KCNK2, KCNMB2, KCNQ5, KCNT1, KCTD17, KDM5B, KDR, KISS1, KISS1R, KLC1, KLF12,
KLHDC8B, KLHL23, KLHL29, KMO, KMT2A, KMT2E, KPNA3, KRABD3, KRAS, KSR2, KYAT3, L3MBTL2, L3MBTL2-AS1, LARGE1, LDHA, LEP, LGI1, LHPP, LIF, LILRA1, LIMK1, LIN28B, LIN28B-AS1, LINC00240, LINC00705,
LINC01014, LINC01122, LINC01592, LINC01618, LINC01645, LINC01876, LINC01938, LINC02040, LINC02119, LINC02210-CRHR1, LINC02240, LINC02694, LINC02797, LINC02824, LINC02899, LINC02901, LINGO1, LINS1, LMAN2L, LMNB1, LMOD1, LOHAN2, LPGAT1, LRFN5, LRP1,
LRP8, LRRK2, LSAMP, LTA4H, LTBP3, M6PR, MAB21L4, MAD1L1, MAN1B1, MANCR, MAOA, MAOB, MAP2, MAP2K1, MAP2K5, MAPK1, MAPK3, MAPK8, MAPT, MAPT-AS1, MATR3, MBOAT7, MC1R, MC4R, MCHR1,
MCM9, MCTP2, MDM4, MECP2, MED12, MED23, MED25, METTL23, METTL9, MGAT4B, MICAL1, MICB, MIF, MIR1202, MIR137HG, MIR30E, MIR9-2HG, MIR924HG, MLH1, MLH3, MMAB, MMP8, MORC1, MPO, MRPL48,
MSH2, MSH6, MSRA, MST1, MSTO1, MT-CO1, MT-CO2, MT-CO3, MT-ND1, MT-ND4, MT-ND5, MT-ND6, MT-TF, MT-TH, MT-TL1, MT-TL2, MT-TN, MT-TQ, MT-TS1, MT-TS2, MT-TW, MT2A, MTERF4, MTHFR, MTMR12,
MTND2P23, MTOR, MTR, MUC5B, MUCL3, MYO10, MYO1H, MYO7A, MYOSLID, MYT1L, NAV3, NBAS, NCALD, NCAM1, NCAM1-AS1, NCOA5, NDST1, NDUFA6-DT, NDUFV1, NDUFV2, NEFH, NEFL, NEFM, NEGR1, NEK1,
NEK4, NELL1, NGF, NGFR, NHLRC1, NLK, NOS1, NOS2, NOS3, NOTCH3, NPAS2, NPAS3, NPS, NPSR1, NPY, NPY1R, NR1D1, NR1H3, NR3C1, NR3C2, NR4A1, NR4A2, NRDC, NRG1, NRXN1,
NSMF, NSUN2, NT5C2, NTF3, NTM, NTRK2, NTRK3, NTS, NUP160, OAS2, OCRL, OLFM4, OPA1, OPCML, OPRK1, OPRM1, OPTN, OR12D3, OR2T12, OR7D4, ORAI1, OSTM1, OSTM1-AS1, OTUD7A, OXT,
OXTR, P2RX7, PAFAH1B1, PAH, PALS2, PANK2, PARK7, PAUPAR, PAWR, PAX5, PBRM1, PCDH15, PCDH9, PCDHA1, PCDHA2, PCDHA3, PCDHA4, PCDHA5, PCDHA6, PCLO, PCMTD1, PCNT, PDCD1, PDCD2, PDCD6,
PDE11A, PDE1B, PDE4A, PDE4B, PDE4D, PDGFB, PDGFRB, PDLIM5, PDYN, PDZD2, PDZD7, PEA15, PENK, PER2, PER3, PEX5L, PFKFB3, PFN1, PGAP1, PGBD4, PHACTR1, PHF2, PHF3, PHIP, PIGC,
PIK3CA, PINK1, PIPOX, PITX3, PKLR, PLA2G2A, PLA2G6, PLCB1, PLCG1, PLCL2, PLEK2, PLEKHM1, PLG, PMCH, PMS1, PMS2, PNOC, PODXL, POLG, POLG2, POLR1H, POM121L2, POMC, PON1, PON2,
PON3, POU5F2, PPARGC1A, PPOX, PPP1R1B, PPP2R2B, PPP3CC, PPP4R3A, PPT1, PRIMA1, PRKACA, PRKAR1A, PRKCB, PRKCG, PRKCI, PRKN, PRNP, PROK2, PROKR2, PROM1, PRPH, PRR16, PRR5-ARHGAP8, PRRC2A, PRSS12,
PSAP, PSEN1, PSMB4, PSORS1C1, PSORS1C2, PTEN, PTGS2, PTPN22, PTPRD, PTPRR, PTS, PTX3, PYY, PZP, QKI, RAB27B, RABGAP1L, RAC1, RAPGEF5, RAPH1, RAPSN, RARRES2, RASGRF2, RBFOX1, REEP5,
RELN, REN, RERE, RERE-AS1, REST, REV1, RFC2, RFESD, RGS1, RHBDL2, RNF103-CHMP3, RNF123, RNF41, ROBO2, RORA, RPRD2, RPS20, RPS6KA3, RREB1, RRM2B, RSRC1, RTN1, RTN4, S100A10, S100B,
SAMD5, SARS1, SAT1, SCN2A, SEC11A, SEC24C, SELP, SEMA3A, SEMA4A, SEMA6D, SERPINA6, SERPINE1, SFRP1, SFTA2, SGCE, SGIP1, SGK1, SHANK2, SHISA9, SLC12A5, SLC17A6, SLC18A1, SLC18A2, SLC1A1, SLC1A2,
SLC1A6, SLC20A2, SLC25A4, SLC29A3, SLC2A1, SLC30A9, SLC44A5, SLC45A1, SLC5A7, SLC6A1, SLC6A13, SLC6A15, SLC6A2, SLC6A3, SLC6A4, SLC8A1-AS1, SLC9A9, SLCO1C1, SLIT3, SMPD1, SNAP25, SNCA, SNCAIP, SNED1, SNX29,
SOD1, SOD2, SORCS3, SOX5, SOX6, SOX9, SP4, SPAST, SPCS1, SPPL3, SPRY4, SPSB4, SQSTM1, SRD5A1, SRPX2, SRRT, SSPN, SST, SSTR5, ST3GAL3, STAG3, STAT3, STAU1, STIP1, STK24,
STMN1, STMN2, STT3A, STX16, SUDS3, SYN1, SYNE1, SYNE2, TAAR6, TAC1, TAC3, TACR1, TACR3, TAF15, TARDBP, TBC1D7, TBK1, TBL2, TBP, TBX1, TBX19, TBX21, TCF4, TDO2, TECR,
TEF, TENM2, TENM4, TERT, TFAP2D, TFCP2, TG, TGFB1, TGFBR2, TH, THOC2, TIMELESS, TK2, TLE1, TLR4, TLR7, TMEM106B, TMEM150B, TMEM161B, TMEM161B-DT, TNC, TNF, TNFRSF1A, TNFRSF1B, TNIK,
TOMM40, TOR1A, TPH1, TPH2, TPPP, TRAPPC9, TREM2, TRH, TRIM26, TRIM31, TRIO, TSNARE1, TSNAX-DISC1, TTC12, TTC19, TTC9B, TTR, TUSC3, TWNK, TXNDC9, TYK2, TYR, UBA7, UBQLN2, UCHL1,
UCN, UCN3, UFD1, UNC13A, UNC13D, UPP2, UQCC5, USH1C, USH1G, USH2A, USP46, USP8, UTRN, VAMP2, VAPB, VCP, VEGFA, VGF, VPS13C, VPS35, VPS41, VPS45, VRK2, VWC2L, WARS2,
WASHC4, WDR11, WDR12, WFS1, WHR1, WHRN, WIPI1, WNT3, WWC1, XDH, XK, XKR6, XPR1, YLPM1, ZBTB16, ZBTB20, ZC3H14, ZCCHC14, ZDHHC5, ZFHX3, ZFPM2, ZHX3, ZNF417, ZNF536, ZNF615,
ZNF804A, ZNF93, ZSCAN12P1, ZSCAN16-AS1, ZSCAN31
